KRas D816V mutant (KRAS D816V)
Therapeutic Target Database, clinical trial target

Gene: KRAS
Synonyms: K-Ras 2; Ki-Ras; c-K-ras; c-Ki-ras
EC number: EC 3.6.5.2
Function: Ras proteins bind GDP/GTP and possess intrinsic GTPase activity (PubMed:20949621). Plays an important role in the regulation of cell proliferation (PubMed:23698361, PubMed:22711838). Plays a role in promoting oncogenic events by inducing transcriptional silencing of tumor suppressor genes (TSGs) in colorectal cancer (CRC) cells in a ZNF304-dependent manner (PubMed:24623306). {ECO:0000269|PubMed:20949621, ECO:0000269|PubMed:22711838, ECO:0000269|PubMed:23698361, ECO:0000269|PubMed:24623306, ECO:0000305}.

Drugs by highest clinical status
Phase 1: ASP3082
